Organism: Homo sapiens
Source: DISEASES (Jensen lab), knowledge channel; confidence from 1 to 5

Genes annotated directly: confidence 5, MedlinePlus (5):
IKBKG KRT5 POFUT1 POGLUT1 PSENEN

Term: ICD10:L81
